Organism: Danio rerio
Source: Gene Ontology annotations
Aspect: biological process
Evidence codes: IBA biological aspect of ancestor

Genes annotated directly (1):
- unk (unk zinc finger): involved in, IBA

Further genes annotated to more specific terms (280):
trarg1a, sema4e, uba1, dcc, ntng2a, trim46a, si:ch211-113g11.6, sema3e, gli1, map1sb, e2f8, fzd3a, disp1, her4.5, ephb1, ngly1, fus, dusp26, tenm4, l1camb, gap43, atl1, draxina, stat3, olfm1a,
sema4ga, si:ch211-158d24.2, dagla, sema7a, klc1a, si:dkey-49n23.1, ext2, spast, kalrnb, btbd3b, neo1b, smo, sema6d, apc, slitrk3b, usp33, lhx2b, kalrna, clstn1, neo1a, e2f7, slitrk2, tenm1, efna5b, elavl4,
katna1, sema3d, ntng1a, si:ch211-241e1.3, col4a6, plxnb1a, srrm4, nsfa, ctnna2, sema3ab, prmt8b, ush1ga, nos1, kif5c, nkx2.2a, isl2b, ush1c, hdc, sema4f, slbp, her4.3, ccl33.3, pacsin1b, btbd3a, slitrk1,
nexmifa, efna2a, zfyve26, ppp1r8a, rest, capn1a, pls3, mycbp2, clrn2, sema3aa, ephb2b, efna5a, tppp2, chodl, ntn5, bsg, plxnb3, cdh2, plxnb2b, myo10l1, sema3b, tardbpa, ccdc80l1, myo9ab, hmgn1b,
col6a2, mst1ra, ryk, lamb1b, htr2ab, shtn1, plppr4b, washc5, slitrk4, dchs1a, sema5a, col15a1b, tlcd3ba, mst1rb, rgs4, abitram, pnpla6, shha, extl3, cfap418, gdf6a, efna4, fezf2, mfn2, slit3,
slitrk6, sema4gb, celsr1a, prdm14, robo1, gba2, ubap1, foxj1b, si:ch211-129c21.1, tenm3, efna3a, cdk5r1b, gemin2, lhx9, ppp4ca, arhgef25a, cntn1a, vasna, cntn3b, mapk3, her4.2, als2a, chrna1, plxnc1, lhx1a,
efnb3a, sfpq, vangl2, adcy1b, optn, vwa1, notch1a, en1a, si:dkey-22o22.2, plxnb2a.3, cpsf1, npr1b, smn1, bicd1a, lamc3, trip4, sema4d, top2b, lamb4, map1aa, evla, emilin1a, llgl2, rapgef1a, sema3fb,
vaspb, col19a1, sema3c, efnb2a, elp3, ptprfa, trioa, isl2a, sema5bb, npr1a, celsr3, kctd13, ptch2, kifbp, epha4l, en2a, coro1a, vegfaa, sim1a, aplp2, dscamb, robo4, lamb2, celsr1b, ccl39.2,
tmem184ba, enah, pdzd7b, cdh11, tncb, sema5ba, mmp25b, anos1a, arhgef25b, ift122, sdk1b, plxna2, nrp1a, sema4aa, dpysl2b, alcamb, robo3, notch1b, ahi1, col4a5, plxnb1b, cntn3a.1, rbpms2a, slitrk5b, si:dkeyp-92c9.2,
sema4ab, lama3, trim46b, scrib, zfyve27, ulk2, plppr4a, ift56, brsk2b, lhfpl5b, grnb, tmem41b, fam53b, notum2, aplp1, arnt2, lamb2l, ssna1, thsd7aa, cyfip1, ephb3a, plxna3, isl1a, plxna4, her4.4,
dscaml1, kif22, grxcr1a, rbm7, zdhhc17, unc5da, scn8aa, tmem216, cntn3a.2, snx27a, col6a4a, plxna1a, unc5a, tmem106bb, ssbp3a, draxinb, chst11, sema4bb, dzip1, col6a3, fgf19, myo10l3, lamc2, lamc1, sema6ca,
alcama, etv5b, foxc1a, ptprfb, dpysl3

GO term: cell morphogenesis involved in neuron differentiation
The process in which the structures of a neuron are generated and organized. This process occurs while the initially relatively unspecialized cell is acquiring the specialized features of a neuron.
Identifier: GO:0048667
Synonyms: neuron morphogenesis involved in differentiation
Parent terms: is a cell morphogenesis; part of neuron development
Child terms with annotated genes: auditory receptor cell morphogenesis (8); axonogenesis (261); photoreceptor cell morphogenesis (5); neuromast hair cell morphogenesis (1); dendrite morphogenesis (9)
